GO term: 2-alkenal reductase [NAD(P)H] activity
Species: Homo sapiens
Database: Gene Ontology annotations
Description: Catalysis of the reaction: n-alkanal + NAD(P)+ = alk-2-enal + NAD(P)H + H+.
Identifier: GO:0032440
Synonyms: 2-alkenal reductase [NAD(P)+] activity
Parent terms: is a oxidoreductase activity, acting on the CH-CH group of donors, NAD or NADP as acceptor
Child terms with annotated genes: 2-alkenal reductase (NADPH) activity (1)
Aspect: molecular function
Evidence codes: IEA electronic annotation

Genes annotated directly (1):
- PTGR1 (prostaglandin reductase 1): enables, IEA
